# Allergic Conjunctivitis

Organism: Homo sapiens
Source: Enrichr library DisGeNET
Set type: genes associated with a disease
Resource: https://www.disgenet.org

Genes (20):
TSPO, TLR2, SOCS3, LCK, CCL5, SERPINE1, IFNG, PLG, CCL11, IRF1, CCL2, SERPINB2, IL17A, IL33, SOCS5, CHRM3, TSLP, IL13, IL4, TMSB4X
